# cellular response to hydroxyurea (GO:0072711)

Organism: Homo sapiens
Source: miEAA, GO Annotations indirect mature

microRNAs (201):
hsa-miR-106a-5p, hsa-miR-106b-5p, hsa-miR-1227-5p, hsa-miR-122b-5p, hsa-miR-124-3p, hsa-miR-1270, hsa-miR-1277-5p, hsa-miR-128-1-5p, hsa-miR-128-2-5p, hsa-miR-128-3p, hsa-miR-1281, hsa-miR-1286, hsa-miR-129-5p, hsa-miR-1295a, hsa-miR-1296-3p, hsa-miR-1301-3p, hsa-miR-1304-3p, hsa-miR-137-3p, hsa-miR-140-3p, hsa-miR-145-5p, hsa-miR-150-5p, hsa-miR-155-5p, hsa-miR-15a-3p, hsa-miR-17-5p, hsa-miR-181b-5p,
hsa-miR-1825, hsa-miR-1827, hsa-miR-183-5p, hsa-miR-186-3p, hsa-miR-1908-5p, hsa-miR-190a-3p, hsa-miR-192-5p, hsa-miR-193b-3p, hsa-miR-194-3p, hsa-miR-197-3p, hsa-miR-199a-5p, hsa-miR-199b-5p, hsa-miR-200a-3p, hsa-miR-200c-3p, hsa-miR-20a-5p, hsa-miR-20b-5p, hsa-miR-21-5p, hsa-miR-215-5p, hsa-miR-216a-3p, hsa-miR-219a-2-3p, hsa-miR-23a-5p, hsa-miR-23b-5p, hsa-miR-25-3p, hsa-miR-2682-3p, hsa-miR-27a-3p,
hsa-miR-27b-3p, hsa-miR-299-3p, hsa-miR-302a-3p, hsa-miR-302b-3p, hsa-miR-302c-3p, hsa-miR-302d-3p, hsa-miR-302e, hsa-miR-30a-5p, hsa-miR-30c-5p, hsa-miR-3149, hsa-miR-3151-5p, hsa-miR-3159, hsa-miR-3167, hsa-miR-3173-3p, hsa-miR-3190-5p, hsa-miR-32-5p, hsa-miR-320b, hsa-miR-320e, hsa-miR-324-5p, hsa-miR-331-3p, hsa-miR-342-5p, hsa-miR-3613-3p, hsa-miR-363-3p, hsa-miR-3658, hsa-miR-3664-3p,
hsa-miR-367-3p, hsa-miR-3681-3p, hsa-miR-3681-5p, hsa-miR-3714, hsa-miR-372-3p, hsa-miR-373-3p, hsa-miR-3910, hsa-miR-3913-3p, hsa-miR-3919, hsa-miR-3926, hsa-miR-3940-3p, hsa-miR-3940-5p, hsa-miR-4252, hsa-miR-4271, hsa-miR-4277, hsa-miR-4282, hsa-miR-4421, hsa-miR-4436a, hsa-miR-4446-5p, hsa-miR-4460, hsa-miR-4476, hsa-miR-4491, hsa-miR-4504, hsa-miR-4507, hsa-miR-4533,
hsa-miR-4649-3p, hsa-miR-4657, hsa-miR-4683, hsa-miR-4691-3p, hsa-miR-4695-5p, hsa-miR-4700-3p, hsa-miR-4712-5p, hsa-miR-4717-5p, hsa-miR-4722-5p, hsa-miR-4725-3p, hsa-miR-4727-3p, hsa-miR-4731-5p, hsa-miR-4747-5p, hsa-miR-4755-5p, hsa-miR-4756-3p, hsa-miR-4772-3p, hsa-miR-4779, hsa-miR-4793-3p, hsa-miR-484, hsa-miR-489-3p, hsa-miR-5000-3p, hsa-miR-5001-3p, hsa-miR-5006-3p, hsa-miR-500a-3p, hsa-miR-5011-5p,
hsa-miR-502-3p, hsa-miR-5047, hsa-miR-506-3p, hsa-miR-508-5p, hsa-miR-5089-5p, hsa-miR-510-5p, hsa-miR-512-3p, hsa-miR-512-5p, hsa-miR-5195-3p, hsa-miR-5196-5p, hsa-miR-519d-3p, hsa-miR-520a-3p, hsa-miR-520b-3p, hsa-miR-520c-3p, hsa-miR-520d-3p, hsa-miR-520e-3p, hsa-miR-520g-3p, hsa-miR-520h, hsa-miR-526b-3p, hsa-miR-541-3p, hsa-miR-548p, hsa-miR-548s, hsa-miR-551b-5p, hsa-miR-5582-5p, hsa-miR-5584-3p,
hsa-miR-5586-5p, hsa-miR-5589-5p, hsa-miR-5699-3p, hsa-miR-5704, hsa-miR-6083, hsa-miR-615-3p, hsa-miR-619-5p, hsa-miR-620, hsa-miR-635, hsa-miR-642a-5p, hsa-miR-6504-3p, hsa-miR-6505-5p, hsa-miR-6506-5p, hsa-miR-6512-3p, hsa-miR-654-5p, hsa-miR-663a, hsa-miR-6720-5p, hsa-miR-6721-5p, hsa-miR-6748-3p, hsa-miR-6762-5p, hsa-miR-6774-5p, hsa-miR-6780b-5p, hsa-miR-6781-3p, hsa-miR-6783-5p, hsa-miR-6787-5p,
hsa-miR-6808-5p, hsa-miR-6839-3p, hsa-miR-6841-3p, hsa-miR-6845-5p, hsa-miR-6849-3p, hsa-miR-6849-5p, hsa-miR-6876-5p, hsa-miR-6890-3p, hsa-miR-6891-5p, hsa-miR-6893-5p, hsa-miR-7-5p, hsa-miR-7151-3p, hsa-miR-7156-3p, hsa-miR-744-5p, hsa-miR-765, hsa-miR-766-3p, hsa-miR-770-5p, hsa-miR-7703, hsa-miR-7850-5p, hsa-miR-873-5p, hsa-miR-876-5p, hsa-miR-877-3p, hsa-miR-92a-3p, hsa-miR-92b-3p, hsa-miR-93-5p,
hsa-miR-940
